Relations of Homo sapiens EFCAB11 in MSigDB transcription factor motif sets, through Pathway Commons

EFCAB11 has its expression controlled by NRF1.